Organism: Mus musculus
Source: miEAA, GO Annotations indirect mature

microRNAs (82):
mmu-miR-34a-5p, mmu-miR-292a-5p, mmu-miR-1903, mmu-miR-19b-3p, mmu-miR-1298-5p, mmu-miR-10b-5p, mmu-miR-126a-5p, mmu-miR-1946b, mmu-miR-466e-5p, mmu-miR-362-3p, mmu-miR-124-3p, mmu-miR-1946a, mmu-miR-466a-5p, mmu-miR-693-5p, mmu-miR-3082-3p, mmu-miR-466f-3p, mmu-miR-3069-5p, mmu-miR-449b, mmu-miR-5125, mmu-miR-363-5p, mmu-miR-26a-5p, mmu-miR-743b-3p, mmu-miR-743a-3p, mmu-miR-546, mmu-miR-3110-5p,
mmu-miR-449c-5p, mmu-miR-291b-5p, mmu-miR-1955-3p, mmu-miR-5127, mmu-miR-297b-5p, mmu-miR-329-3p, mmu-miR-425-5p, mmu-miR-297c-5p, mmu-miR-15a-5p, mmu-miR-10a-5p, mmu-miR-290a-5p, mmu-miR-183-5p, mmu-miR-449a-5p, mmu-miR-3470b, mmu-miR-181a-5p, mmu-miR-149-5p, mmu-miR-876-5p, mmu-miR-1195, mmu-miR-3059-5p, mmu-miR-324-3p, mmu-miR-758-3p, mmu-miR-466p-5p, mmu-miR-1191a, mmu-miR-342-5p, mmu-miR-1187,
mmu-miR-291a-5p, mmu-miR-136-5p, mmu-miR-24-3p, mmu-miR-1199-5p, mmu-miR-301b-3p, mmu-miR-1198-5p, mmu-miR-1897-3p, mmu-miR-804, mmu-miR-3089-5p, mmu-miR-298-5p, mmu-miR-3057-3p, mmu-miR-664-3p, mmu-miR-877-5p, mmu-miR-466i-5p, mmu-miR-7b-5p, mmu-miR-362-5p, mmu-miR-17-5p, mmu-miR-511-3p, mmu-miR-34b-5p, mmu-miR-466k, mmu-miR-34c-5p, mmu-miR-466d-5p, mmu-miR-466l-5p, mmu-miR-466m-3p, mmu-miR-207,
mmu-miR-466i-3p, mmu-miR-339-5p, mmu-miR-150-5p, mmu-miR-297a-5p, mmu-miR-3087-3p, mmu-miR-466o-3p, mmu-miR-380-5p

microRNA set: myosin V binding (GO:0031489)
